negative regulation of fibroblast growth factor production
Canis lupus familiaris, Gene Ontology annotations

Any process that decreases the rate, frequency or extent of the appearance of a fibroblast growth factor due to biosynthesis or secretion following a cellular stimulus, resulting in an increase in its intracellular or extracellular levels.

Identifier: GO:0090272
Parent terms: is a negative regulation of cytokine production; is a regulation of fibroblast growth factor production
Regulates: negatively regulates fibroblast growth factor production
Aspect: biological process
Evidence codes: IEA electronic annotation

Genes annotated directly (1):
- RGCC (regulator of cell cycle): involved in, IEA
